Organism: Homo sapiens
Source: TransmiR v3, literature

Repressed microRNAs (1):
- hsa-mir-29a: PMID 20201077

Transcription factor: PDGF-B
